# LINC00701

Organism: Homo sapiens
Source: Enrichr library lncHUB lncRNA Co-Expression
Set type: genes whose expression correlates most with the named gene across public RNA-seq samples
Resource: https://amp.pharm.mssm.edu/lnchub/

Genes (100):
OR4C5, C20orf173, PPRC1, P2RX3, OR56B4, ABO, MUC17, SPACA4, SUN5, ZFP64, OR51V1, NCOA6, ANKMY1, OR10P1, SPMAP1, CYP2S1, OR52L1, PTGER4, CDR1, PDX1, SPDYE21, OR1A1, CSTL1, UBAP2, SPDYE1,
ETDC, TCF7L2, SPDYE5, SPIN2A, OR4D9, OCLM, OR2T7, ERICH6, ALG3, SAP130, OR52B2, C11orf42, KRTAP20-3, TMPPE, OR6S1, EP300, MUC3A, OR2T34, KMT2D, LMLN, OR4D11, SRCAP, OR4K5, ATXN2L, TAS2R38,
DUSP21, FGFRL1, HCFC1, OR2T2, PLEKHS1, OR6Y1, R3HDM1, OR2M7, GRIN2D, ZBTB39, OR2T27, H3-4, TPTE2, C1QTNF4, TCF20, OR52B6, CATSPER4, SPDYE16, OR9Q2, DBF4B, OR1N2, PRG2, ZC3HAV1L, OR10G3, OR2B11,
DSPP, ZCCHC13, OR2F2, OR2T3, CCT8L2, OR2AT4, PROSER1, KRTAP12-3, NFILZ, CAD, MN1, NRARP, ANAPC1, OR2Z1, OR5C1, OR2AG2, OR2AG1, OR10W1, SETD1A, OR2S2, ZNF142, OR2G3, OR1K1, DEFB130A, PROSER3
